Transcription factor: ZSCAN5C (zinc finger and SCAN domain containing 5C)
Species: Homo sapiens
Database: TransmiR v3, ChIP-seq

Level 1: binding at a predicted promoter (4):
- hsa-mir-12136
- hsa-mir-1273c
- hsa-mir-548e
- hsa-mir-7973-1

Level 2: binding at a promoter supported by high-throughput data (1):
hsa-mir-6866
